Abnormal Spermatogonia Proliferation MP:0002685
Mus musculus, Enrichr library MGI Mammalian Phenotype Level 4 2024

Set type: genes associated with a phenotype
Resource: http://www.informatics.jax.org/

Genes (22):
- Bmp8b (bone morphogenetic protein 8b)
- Brip1 (BRCA1 interacting protein C-terminal helicase 1)
- Cirbp (cold inducible RNA binding protein)
- Dazap1 (DAZ associated protein 1)
- Cit (citron)
- Etv5 (ets variant 5)
- Fshr (follicle stimulating hormone receptor)
- Kit (Kit proto-oncogene receptor tyrosine kinase)
- Knstrn (kinetochore-localized astrin/SPAG5 binding)
- Lancl1 (LanC (bacterial lantibiotic synthetase component C)-like 1)
- Nr1h2 (nuclear receptor subfamily 1, group H, member 2)
- Nxf2 (nuclear RNA export factor 2)
- Patz1 (POZ (BTB) and AT hook containing zinc finger 1)
- Pik3cb (phosphatidylinositol-4,5-bisphosphate 3-kinase catalytic subunit beta)
- Pramex1 (PRAME like, X-linked 1)
- Ranbp9 (RAN binding protein 9)
- Rpl39l (ribosomal protein L39-like)
- Taf4b (TATA-box binding protein associated factor 4b)
- Tsc22d3 (TSC22 domain family, member 3)
- Vrk1 (vaccinia related kinase 1)
- Zbtb16 (zinc finger and BTB domain containing 16)
- Zglp1 (zinc finger, GATA-like protein 1)
